Organism: Nakaseomyces glabratus CBS 138
Source: Gene Ontology annotations
Aspect: biological process
Evidence codes: IEA electronic annotation

Genes annotated directly (1):
- PFY1 (profilin): acts upstream of or within, IEA

Further genes annotated to more specific terms (5):
CAGL0F00671g, CAGL0G02827g, CAGL0K01133g, CAGL0K02783g, CAP2

GO term: cytogamy
A reproductive process in a single-celled organism in which the cytoplasm of two mating cells fuse, resulting in the formation of a single cell containing the combined cellular contents.
Identifier: GO:0000755
Parent terms: is a reproductive process in single-celled organism; is a cell-cell fusion; part of conjugation with cellular fusion
Child terms with annotated genes: mating projection actin fusion focus assembly (4); protein transport to mating projection actin fusion focus (1)
